CFAP20DC (Homo sapiens): relations recorded in MSigDB transcription factor motif sets

CFAP20DC has its expression controlled by NRF1; RFX1.